Organism: Homo sapiens
Source: Harmonizome dataset Allen Brain Atlas Adult Human Brain Tissue Gene Expression Profiles
Set type: tissue
Association: gene-tissue associations by differential expression of gene across tissues
Measurement: gene expression by microarray

High expression (74):
ANPEP, TDO2, TEX29, LOC100133150, SYMPK, CDKN2C, TRIM41, SACK1D, PTH2R, S100A8, CHAF1A, FGL1, TM7SF3, AHSG, HEXIM1, LYRM7, SRF, FES, WDR4, SLC25A26, XKR9, PTGS1, FBXO33, AQP4-AS1, DPAGT1,
TTLL12, SAP18, PJVK, FN3KRP, RFX8, NOX4, METTL21C, RAD50, OR2L3, HES6, UBE2D4, OR2M5, GLB1L3, MICOS10, EIF4E1B, CHCHD4, CUL9, FCRLB, SLC25A5, COX7A1, PSMD3, FUZ, KIAA0930, IQCE, TRAM2,
ZNF25, PRB2, PRMT5, GAA, VILL, RABL2B, RELB, PPA2, PEX14, SEC16B, AARS1, INPPL1, RTN4IP1, ATG5, NOMO1, PLEKHM2, C2orf76, CTSL, MYSM1, GNA14, PTPN5, ADCY6, DTX4, MTIF2

Low expression (494):
NPC1L1, MARCO, POM121L4P, NCCRP1, SLC13A4, CDH16, BHLHA15, RPP38-DT, TZMP1, GAPDHS, KRTAP12-1, ECHDC3, XPNPEP2, TCF23, BIN3-IT1, SPMIP9, MCHR2-AS1, SMPDL3B, COL6A6, LINC00205, EIF3B, KPLCE, KLHDC7A, MRGPRE, SCNN1B,
OR2AG2, ST14, PLA2G2D, PLA2G4F, BARHL2, ENO4, FUT7, MUC4, DBX1, OR3A1, FGF21, TAC4, FBXL8, CD2, OR5B21, LRRC72, DNAAF3, SOS1, PRSS53, SFMBT2, OR13H1, PTH2, RNF151, KRTAP22-1, CPZ,
GABRR1, ARSD, GKN1, ZC3H3, CSF1, NR5A2, SPI1, ALDH3B2, LGALS4, KRTAP17-1, VWA7, IVL, LOC100129831, SLC17A3, PRSS47P, DNAH3, GDF5, MUC3B, ALX1, KCNK13, CELA2B, RFPL4A, GH1, SMCO3, DEFB4A,
CAGE1, NLRP11, MYL11, DEFB132, OR5F1, TTLL8, C1orf210, LOC401777, LOC441528, SLURP1, IL12RB1, FSCB, CELA1, FSCN2, AZU1, GPR25, LENG9, HOXA11, KLF1, TLX1, ZNF843, SPATA31E1, FCER2, TJP3, AMHR2,
SLC6A18, RPL13AP17, FAM186B, LOC100129478, GPHB5, RDH14, NOC4L, NCKAP5L, PARD6G-AS1, IRF2BPL, IRX1, TNFRSF18, CACNG5, SCT, DGKQ, OR11H12, PLEKHA8P1, DKKL1, EXOC3L1, ST8SIA2, NR0B2, CHAT, LMCD1, KLF16, KCND1,
SSTR4, MYO1A, IL17C, ARHGAP30, LMX1A, PHOSPHO1, CIMAP1B, KRT39, TRHR, ATG4A, CSF2RB, KIR3DL1, LTB4R2, FREY1, XIRP2, FOXD2, RXFP3, CLEC10A, SSX5, GALR2, CATIP, LINC02901, LILRA6, LMOD2, PTGES2-DT,
LOC441228, KLK12, ELOA3P, GZMM, NOBOX, ZNF860, MMP25, RFX1, CD3E, OR11A1, CBLC, CHAD, ASIP, RIPPLY1, FLJ45482, LOC338667, MIR205HG, HNF1B, SLC36A3, PRM1, LCN6, PRKACG, PRLHR, OR52B6, HOXC11,
CYP2A13, SPOUT1, PRSS22, HTR3C, LINC02076, KRTAP19-5, AJM1, MRGPRX4, FRMD1, TMC5, C7, CERS5, ZNF841, OR4P4, ZP2, OXT, TAS1R1, PITX3, ZNHIT2, PRF1, FAM174C, KLK2, OPN1SW, CXCR1, GMNC,
LINC00482, LOC390760, CBY3, CYP4B1, XKRX, P2RX2, CYP26C1, TAS2R1, MYL2, COX6A2, TAS2R60, UBE2J1, LINC00304, NPFFR1, MUC3A, SYCP1, MAP2K7, CIMIP7, FLT4, CNGB1, OR2B11, GLIS3-AS1, SCTR, CFAP97D1, RHOD,
KLF7, CCL17, HMGB4, CTRC, GJA5, GAL3ST3, KCNQ4, DBR1, TLX3, ARMS2, KRTAP3-2, PRDM13, TRIM40, GPR31, NFATC1, OR6N2, NCR1, SLC28A1, DHX34, CBARP, TMPRSS9, KRTAP12-4, UGT2A1, CDK15, CCDC185,
IL21R, CLDN19, CCDC166, RAMP2, RNASE13, MIR1-1HG, CCDC134, CHST12, UPK2, CRLF2, NDUFB2-AS1, SCN4A, SPINDOC, KRTAP4-5, LOC100129434, MAFA, SLC67A2, C5orf46, MUC6, LHX3, EPHX3, PLCXD2, KRTAP21-2, ACER1, RAPSN,
ESPNL, KRTAP6-3, ACSM2A, CACTIN, HMHB1, MYBPC3, IRAK2, ENPP7, WDTC1, MXD3, NRTN, ZNF746, ZNF814, LILRB5, MANEAL, KRT9, COL4A1, GPR52, LPAL2, LCE4A, NXNL1, MIOX, NFAM1, UMOD, KDELR1,
LOC391722, CYP3A4, HHLA2, GIP, USP41P, ACTL7A, DAB2, EPHA8, POLR1G, SYCE1L, TBX10, SF3B4, LINC01548, PDE3A, RSPH6A, USP17L25, NPY6RP, VENTX, CLIC6, AADACL3, CASP12, HOXA5, PAX1, ACSM2B, UNC13D,
LOXHD1, SCARF1, SLC5A10, SIGLEC5, NUCB1, SCUBE1, NLRP4, IGHG2, GFRA3, GUCY2GP, HID1, CACNG4, GLIS2, FBN3, TMEM52, PPY, GPHA2, COL3A1, SPINK6, CDK3, DUXA, OR4X2, ETV3, PABPC4L, LGALS7,
RNU12-2P, BTN2A3P, MYADML, CWC15, PDE6G, CRB3, PLAC4, NUTM2E, FAABTP, PROX2, F2R, NANOGP1, C20orf144, MYEOV, PCDHGA7, PBDC1, SLC22A20P, EIF2B3, IFNL2, FGD2, DAND5, RBAKDN, LRP1, KRT38, GDF2,
TACR2, ICAM4, PRR35, GPR35, LRRC37A6P, WASH7P, HOXA2, SCYL2, ZNF805, KCNG4, KRTAP19-4, SEMA4G, FOXE1, SYCN, ADAM33, FBLIM1, SCGB1C1, LINC01144, PLEKHG4B, RAB38, COXFA4L3, MOGAT3, SLC12A1, ACSBG2, ARID3A,
OR10G8, IGF2-AS, ZNF296, ANKRD53, TYMP, ATF5, GABRQ, ZNF195, TPSG1, NPAP1, FZD9, ANKRD33, H2BC7, CYSLTR1, H2BC3, RORC, PI3, CT45A6, TRIOBP, SCGB2B2, C11orf21, SP3, TSPY1, RIPOR3, NFATC4,
TCF7L1, MOB3A, ZDHHC19, LCN8, CELA2A, MYBL2, ATXN1L, SH2D6, RPL3L, S1PR3, HOXD11, CIMAP1C, PCP2, HTR1B, DAB1, SLC22A12, ZAR1L, SERPINF2, SCIMP, FOXN1, ATOSB, SIX5, RAC3, H2BC13, DYNLT2,
FOXC2, LDLRAD2, PLA2G12A, VPREB3, SPMIP8, POLM, SLC13A2, KRTAP8-1, CBLN3, PRM3, IL38, FGF6, TRABD, SLC35G1, MSLNL, TOM1, GUCA2A, IFT20, FLJ38379, ALOX15B, CDA, LINC02908, RFNG, TEX44, PITX2,
SSC5D, CIMAP2, OR5H1, CLDN14, PDE5A, KRTAP19-1, ACRBP, ITIH6, CFAP107, PTPRCAP, LOC284600, ANKLE1, SERPINB10, BMP10, TCL1A, IFNL3, PRSS8, CIMAP1A, H1-7

Set: superior parietal lobule, left, superior bank of gyrus
